axo-dendritic transport
Drosophila melanogaster, Gene Ontology annotations

The directed movement of organelles or molecules along microtubules in neuron projections.

Identifier: GO:0008088
Parent terms: is a transport along microtubule
Child terms with annotated genes: axonal transport (30); dendritic transport (3); axo-dendritic protein transport (1)
Aspect: biological process
Evidence codes: IBA biological aspect of ancestor; IMP mutant phenotype

Genes annotated directly (17):
- CG13531 (uncharacterized protein): involved in, IBA
- Lrrk (Leucine-rich repeat kinase): involved in, IMP PMID:25316291
- Vap33 (VAMP-associated protein 33kDa): involved in, IMP PMID:23492670
- Mob4 (MOB kinase activator 4): involved in, IMP PMID:20392941
- Dlic (Dynein light intermediate chain): involved in, IMP PMID:18758451
- Sac1 (Sac1 phosphatase): involved in, IMP PMID:23492670
- unc-104 (uncoordinated-104): involved in, IMP PMID:23770702
- stai (stathmin): involved in, IMP PMID:23840848
- futsch (futsch): involved in, IMP PMID:15772149
- Unc-76 (Uncoordinated 76): involved in, IMP PMID:12925768
- Atg1 (Autophagy-related 1): involved in, IMP PMID:19056884; IMP PMID:19144852
- Lis-1 (Lissencephaly-1): involved in, IMP PMID:11056531
- htt (huntingtin): involved in, IMP PMID:23555909
- sw (short wing): involved in, IMP PMID:18758451
- syd (sunday driver): involved in, IMP PMID:11106729
- Khc (Kinesin heavy chain): involved in, IMP PMID:12925768; IMP PMID:22649226; IMP PMID:23209432; IMP PMID:8913751
- Dhc64C (Dynein heavy chain 64C): involved in, IMP PMID:11056531

Further genes annotated to more specific terms (28):
Aplip1 Arl8 Arp1 Arp10 ATP6AP2 bdl Blos3 CG42837 CG8004 DCTN1-p150 DCTN2-p50 DCTN5-p25 Dhc62B Dlc90F fh g Kap3 Kif3C Klp64D Klp68D Liprin-alpha Marf milt Miro pk
Rab1 Sec5 stau
